Disease: MENTAL RETARDATION, AUTOSOMAL DOMINANT 12
Species: Homo sapiens
Database: DisGeNET, all sources
UMLS: C3281201
Class: Disease or Syndrome

Score 0.3 or more (5):
- ARID1B (AT-rich interaction domain 1B)
- ARID1A (AT-rich interaction domain 1A)
- SMARCA2 (SWI/SNF related BAF chromatin remodeling complex subunit ATPase 2)
- SMARCA4 (SWI/SNF related BAF chromatin remodeling complex subunit ATPase 4)
- SMARCE1 (SWI/SNF related BAF chromatin remodeling complex subunit E1)

Score 0.1 to 0.3 (1):
DPF2
